# C15orf43

Organism: Homo sapiens
Source: miEAA, NPInter mature

microRNAs (4):
hsa-miR-192-3p, hsa-miR-32-3p, hsa-miR-548m, hsa-miR-624-3p
